Organism: Homo sapiens
Source: Enrichr library lncHUB lncRNA Co-Expression
Set type: genes whose expression correlates most with the named gene across public RNA-seq samples
Resource: https://amp.pharm.mssm.edu/lnchub/

Genes (100):
FAM25A, PGLYRP3, NOD2, FAM25G, CERS3, DSC1, DSG1, SLC10A6, SULT2B1, LCE3E, SPRR1A, LTB4R, KRT2, LCE3A, KRT6B, KLC3, BPIFC, SFN, GJB6, KRT3, PLA2G3, TRPV3, SACK1C, PKP1, IVL,
SPRR2G, IPPK, FAM25C, PLA2G4E, SBSN, CNFN, ALOXE3, KRT73, BICD2, GJB5, LTB4R2, SPRR2A, RAET1E, SPRR2D, KRT14, LCE3D, KLK9, ALOX12B, KCTD11, GSDMA, SPRR1B, CDSN, GSDMC, KRT6C, SPRR5,
SERPINB5, PGLYRP4, GJB2, KRT74, KRTDAP, KRT75, LYPD3, CSTA, KRT79, CEACAM19, SLURP1, PKP3, EPGN, LGALSL, TMEM40, IFFO2, LYPD5, TUBA4A, DSC2, SPRR2B, KRT6A, CLCA2, FABP5, IL36RN, KRT76,
PLD2, CLDN17, SPRR2E, PSORS1C1, DSG3, THEM5, TMEM154, ASPRV1, KLK8, CYSRT1, TGM1, KCNK7, DEFB103A, NIPAL4, HEPHL1, NEU2, IL38, KRT72, DEFB103B, RDH12, RNF222, DSP, SACK1G, SDR9C7, KRT16

Set: KRT73-AS1
